Organism: Candida albicans SC5314
Source: Gene Ontology annotations
Aspect: biological process
Evidence codes: IGI genetic interaction; IMP mutant phenotype; ISS sequence or structural similarity; NAS non-traceable author statement

Genes annotated directly (4):
- OPT2 (Opt2p): acts upstream of or within, IGI with CGD:CAL0003352, CGD:CAL0001200, CGD:CAL0001204 PMID:16629678
- PTR2 (Ptr2p): acts upstream of or within, ISS PMID:15470236
- OPT8 (Opt8p): acts upstream of or within, NAS PMID:15470236
- OPT1: acts upstream of or within, IGI with SGD:S000001801 PMID:9043116; IGI with CGD:CAL0001204, CGD:CAL0003352, CGD:CAL0001200, CGD:CAL0001073 PMID:16629678; IMP PMID:15474295

Further genes annotated to more specific terms (13):
- MDL2 (Mdl2p)
- OPT5 (Opt5p)
- DAL8 (Dal8p)
- OPT7 (Opt7p)
- DAL5 (allantoate permease)
- MDL1 (ATP-binding cassette permease)
- OPT4 (Opt4p)
- DAL52 (Dal52p)
- OPT3 (Opt3p)
- SKY2
- YCF1 (ATP-binding cassette glutathione S-conjugate transporter)
- PTR22 (Ptr22p)
- DAL9 (Dal9p)

GO term: oligopeptide transport
The directed movement of oligopeptides into, out of or within a cell, or between cells, by means of some agent such as a transporter or pore. Oligopeptides are molecules that contain a small number (2 to 20) of amino-acid residues connected by peptide linkages.
Identifier: GO:0006857
Parent terms: is a peptide transport; is a nitrogen compound transport
Child terms with annotated genes: oligopeptide transmembrane transport (12); dipeptide transport (7); tripeptide transport (8)
